Organism: Caenorhabditis elegans
Source: Alliance of Genome Resources disease annotations
Evidence codes: IEA electronic annotation

Associated genes (3):
- gst-10 (Glutathione S-transferase P 10;glutathione transferase): implicated via orthology, IEA based on GSTM1 (Hsa)
- gst-23 (Glutathione S-transferase): implicated via orthology, IEA based on GSTM1 (Hsa)
- mek-2 (Dual specificity mitogen-activated protein kinase kinase mek-2): implicated via orthology, IEA based on MAP2K1 (Hsa), MAP2K2 (Hsa)

Disease: small intestine adenocarcinoma
A small intestine carcinoma that derives from epithelial cells of glandular origin.
Identifier: DOID:4906
Synonyms: small intestinal adenocarcinoma
Parent terms: is a adenocarcinoma; is a small intestine carcinoma
